# Alcohol-Induced Sudden Cardiac Failure

Organism: Homo sapiens
Source: Rat Genome Database disease ontology annotations
Evidence codes: IAGP association of genotype and phenotype

Genes annotated directly (1):
- PPA2 (inorganic pyrophosphatase 2): IAGP from OMIM; IAGP from ClinVar PMID:25741868; IAGP from ClinVar PMID:28492532

Identifier: DOID:9004710
Synonyms: SCFAI
Parent terms: is a Alcohol-Related Disorders; is a Sudden Cardiac Death
